ABprpaaaap
Caenorhabditis elegans, WormBase anatomy annotations

embryonic cell

Identifier: WBbt:0006721
Parent terms: is a embryonic cell

Genes expressed here (6):
- egl-18 (Putative transcription factor egl-18): WBPaper00004833
- elt-6 (Transcription factor elt-6): WBPaper00004833
- hcp-3 (Histone H3-like centromeric protein hcp-3): enriched, WBPaper00061340 | uncertain, WBPaper00005281
- hlh-16 (BHLH domain-containing protein): WBPaper00040986 | enriched, WBPaper00061340
- nhr-2 (Nuclear hormone receptor family member nhr-2): uncertain, WBPaper00002779
- ten-1 (EGF-like domain-containing protein;Teneurin-1;Tox-GHH domain-containing protein): WBPaper00025239

Genes expressed here: WBPaper00040986 (5):
cdc-5L, F21D5.9, fkh-4, myrf-2, R144.3

Genes expressed here: enriched, WBPaper00061340 (298):
cdk-1, popl-5, F14H12.3, F02D10.6, egrh-3, pch-2, skr-19, drsh-1, T24A6.1, lin-9, klp-18, act-4, F10E9.7, F56F4.3, rga-4, pkc-3, cmt-1, vab-2, T07C4.12, shn-1, lin-37, C01G10.10, cutl-20, paqr-2, smn-1,
sld-5, bath-13, F28H1.5, ced-10, aagr-2, nhr-25, skr-15, spo-11, madd-2, gpa-9, rib-2, C54G4.9, ceh-37, fbxc-40, txbp-3, C29F9.12, sam-10, thn-1, knl-2, ncbp-1, T05H4.11, dep-1, F58H1.7, K02B12.2, F53A10.2,
nsy-1, ints-11, ints-9, D1046.18, farl-11, fbxb-53, tag-342, ztf-22, plk-1, sli-1, F02D8.4, sdz-13, ZK637.14, let-4, C35E7.5, tbx-40, C56E6.4, tiar-2, F21D5.6, K04C1.2, fbxb-66, R04E5.9, Y51H7C.13, zfr-1, ced-8,
pik-1, mog-2, adt-1, skr-21, ctf-18, htz-1, C17E4.20, F15A4.2, B0228.1, C09G4.4, F45E10.2, cpna-3, lrr-1, znf-598, F53B3.5, taf-2, emr-1, fbxb-45, inx-3, cdc-14, nssp-55, rabr-1, Y17G7B.21, aakg-1, epg-2,
algn-8, ubc-1, fbxb-15, hil-2, snrp-200, R10E12.2, cav-1, C50E3.13, W03F9.2, C38D9.2, ZK616.2, taf-7.2, npl-4.1, sys-1, C06A8.6, F42A6.6, let-23, attf-2, sas-1, F09G2.8, pmk-1, fbxb-107, C08F1.10, ced-9, npp-3,
fbxb-101, pgap-3, gmn-1, pcaf-1, cyk-4, prp-19, tsp-1, ztf-29, M03C11.6, drh-3, F36H5.13, C29F7.3, hmg-1.1, fbxb-7, sago-1, taf-7.1, Y22D7AL.6, T19B4.5, smu-1, suf-1, ltd-1, bath-10, ecps-1, hse-5, K07F5.16,
cdh-1, trpp-5, osta-2, srw-95, cec-3, acin-1, C06E7.4, W04A8.1, C24H12.1, cutl-16, hmg-1.2, npp-12, mnr-1, F43G9.21, sre-36, ceh-6, hst-2, F54H12.5, lron-11, leo-1, tbc-14, pdi-2, F53C3.7, prx-11, cest-17,
ptrg-1, pipp-4P, F31A3.5, C12D5.4, Y60A3A.16, ess-2, fbxc-52, cdc-48.1, paf-2, C16C8.10, W06A11.4, mix-1, lgc-27, swsn-2.2, bmk-1, mig-22, R09A8.5, swd-2.2, cutl-3, fbxb-93, str-47, gtnt-31, hpl-2, F07F6.7, C32H11.7,
eftu-2, fipp-1, prp-39, nosr-1, ifbp-1, gadr-3, cdk-11.1, F55C9.14, C24F3.2, F18A1.1, prdx-2, nas-4, cfp-1, F44E5.5, fnta-1, R07E4.5, K12B6.11, ZC204.14, unc-101, pole-2, fbxl-5, Y66D12A.8, T28B8.1, ska-1, hrpa-1,
ttx-1, K02E7.7, art-1, jmjd-3.2, F36H5.4, unc-33, cutl-29, ari-2, wdr-5.3, atz-1, fezf-1, T04D1.2, toe-2, ckb-1, ces-2, sws-1, C46H3.2, citk-1, dsh-2, tsp-9, gtf-2H1, com-1, kbp-3, ncam-1, bed-2,
igcm-3, F28H1.1, M03B6.4, dex-1, spp-24, lir-1, K05C4.7, hcf-1, C42C1.12, T28D9.1, F56H9.2, C07D10.5, col-180, R05D3.8, irx-1, lsy-2, ceh-27, K07C11.7, C46F11.5, fbxb-56, orc-3, tads-1, B0495.5, fbxb-81, T21C12.8,
grd-7, hlh-14, W10D9.1, nex-2, aip-1, lit-1, srlf-31, tir-1, sto-1, K06A1.2, rig-4, nrde-1, ddr-2, Y69A2AR.1, his-67, F54D5.5, bub-1, ztf-13, R119.5, zim-2, fzy-1, C16C10.13, unc-130
